Organism: Mus musculus
Source: miEAA, GO Annotations indirect mature

microRNAs (9):
mmu-miR-9-5p, mmu-miR-10a-5p, mmu-miR-425-5p, mmu-miR-186-5p, mmu-miR-139-5p, mmu-miR-693-3p, mmu-miR-335-3p, mmu-miR-24-3p, mmu-miR-208a-5p

microRNA set: cellular response to light stimulus (GO:0071482)
